# Afibrinogenemia

Organism: Homo sapiens
Source: Comparative Toxicogenomics Database

Marker or mechanism genes (4):
- ABCB11 (ATP binding cassette subfamily B member 11): PMID 22120137
- FGA (fibrinogen alpha chain): PMID 10602365, 10891444, 12358944, 1391954
- FGB (fibrinogen beta chain): OMIM 202400
- FGG (fibrinogen gamma chain): OMIM 202400

Identifier: MESH:D000347
